# phosphoribosyl-ATP diphosphatase activity

Organism: Arabidopsis thaliana
Source: Gene Ontology annotations
Aspect: molecular function
Evidence codes: IDA direct assay; IEA electronic annotation

Catalysis of the reaction: 1-(5-phospho-D-ribosyl)-ATP + H2O = 1-(5-phosphonatoribosyl)-5'-AMP + diphosphate + H+.

Genes annotated directly (1):
- AT-IE (histidine biosynthesis bifunctional protein (HISIE)): enables, IDA PMID:9733547; IEA

Identifier: GO:0004636
Synonyms: phosphoribosyl-ATP pyrophosphatase activity
Parent terms: is a pyrophosphatase activity
